mesodermal cell fate determination (GO:0007500)
Mus musculus, miEAA, GO Annotations indirect mature

microRNAs (3):
- mmu-miR-106b-5p
- mmu-miR-17-5p
- mmu-miR-20a-5p
